Organism: Homo sapiens
Source: Harmonizome
Protein domains predicted for gene products based on sequence similarity to known domain signatures

Phosphatidyl serine synthase: PTDSS1, PTDSS2
Ubiquitin activating enzyme, alpha domain: UBA3
Ribosomal protein L27: MRPL27
FH2 domain-containing protein 1: FHOD1
Tyrosine aminotransferase ubiquitination region: TAT
NAD:arginine ADP-ribosyltransferase, ART: ART1, ART3, ART4, ART5
Coatomer beta subunit, C-terminal: COPB1
PIK-related kinase, FAT: ATM, ATR, MTOR, PRKDC, TRRAP
Mss4-like: CENPV, MSRB1, MSRB2, MSRB3, RABIF, TPT1
Transmembrane receptor, patched: PTCH1, PTCH2
Regulator of G protein signalling-like domain: ARHGEF1, ARHGEF11, ARHGEF12
Isopropylmalate dehydrogenase-like domain: IDH1, IDH2, IDH3A, IDH3B, IDH3G
cAMP-responsive element-binding protein 3-like protein 2: CREB3L2
tRNA(Ile)-lysidine/2-thiocytidine synthase: CTU1
Sorting nexin-27: SNX27
Peroxisomal membrane protein 4: PXMP4
Inositol monophosphatase, conserved site: BPNT1, IMPA1, IMPA2, BPNT2, INPP1
Glutamine synthetase, glycine-rich site: GLUL
Fox-1 C-terminal domain: RBFOX1, RBFOX2, RBFOX3
Clusterin, C-terminal: CLU, CLUL1
Galactokinase galactose-binding domain: GALK1, GALK2
Fibritin/6-phosphogluconate dehydrogenase, C-terminal extension: PGD
Ribosomal protein L31e domain: RPL31
Casein kinase 1 gamma C-terminal: CSNK1G1, CSNK1G2, CSNK1G3
Apoptosis-stimulating of p53 protein 1: PPP1R13B
Cation channel sperm-associated protein, subunit gamma: CATSPERG
NADH-quinone oxidoreductase subunit E-like: NDUFV2
Delta-1-pyrroline-5-carboxylate dehydrogenase: ALDH4A1
AAA domain: NUBP2, NUBPL
Glutamyl/glutaminyl-tRNA synthetase, class Ib, anti-codon binding domain: EPRS1, QARS

Collection: InterPro Predicted Protein Domain Annotations
